Organism: Homo sapiens
Source: miEAA, MNDR precursor

microRNAs (137):
hsa-mir-9-2, hsa-mir-24-2, hsa-mir-135a-1, hsa-mir-105-2, hsa-mir-194-2, hsa-mir-320c-1, hsa-mir-146a, hsa-mir-513a-1, hsa-mir-320b-1, hsa-mir-329-2, hsa-mir-7-2, hsa-mir-1285-2, hsa-let-7a-2, hsa-mir-450a-2, hsa-let-7b, hsa-let-7f-2, hsa-mir-941-1, hsa-mir-125b-1, hsa-mir-519a-1, hsa-mir-518a-1, hsa-mir-548d-2, hsa-mir-1302-3, hsa-mir-1285-1, hsa-mir-103a-1, hsa-mir-526a-1,
hsa-mir-941-4, hsa-mir-103b-2, hsa-mir-199a-2, hsa-mir-514a-1, hsa-mir-133a-1, hsa-mir-320d-1, hsa-mir-19b-1, hsa-mir-199a-1, hsa-mir-515-2, hsa-mir-26a-2, hsa-mir-378d-1, hsa-mir-519a-2, hsa-let-7a-1, hsa-mir-1302-8, hsa-mir-138-2, hsa-mir-550a-1, hsa-mir-518a-2, hsa-mir-29b-1, hsa-mir-194-1, hsa-mir-376a-2, hsa-mir-1233-2, hsa-mir-509-1, hsa-mir-320c-2, hsa-mir-181a-1, hsa-mir-329-1,
hsa-mir-514a-3, hsa-mir-941-3, hsa-mir-19b-2, hsa-mir-378d-2, hsa-mir-9-1, hsa-mir-125b-2, hsa-mir-15a, hsa-mir-24-1, hsa-mir-92a-1, hsa-mir-548a-3, hsa-mir-30c-2, hsa-mir-7-1, hsa-mir-129-1, hsa-mir-101-2, hsa-mir-196a-2, hsa-mir-7-3, hsa-mir-124-2, hsa-mir-16-1, hsa-mir-101-1, hsa-mir-320b-2, hsa-mir-9-3, hsa-mir-103a-2, hsa-mir-320d-2, hsa-mir-135a-2, hsa-mir-514a-2,
hsa-mir-1302-4, hsa-mir-218-1, hsa-mir-181b-1, hsa-let-7c, hsa-mir-550b-2, hsa-mir-521-2, hsa-mir-3179-1, hsa-mir-1-1, hsa-mir-181b-2, hsa-mir-509-2, hsa-mir-516b-2, hsa-mir-3179-3, hsa-mir-513a-2, hsa-mir-30c-1, hsa-mir-129-2, hsa-mir-1302-7, hsa-mir-128-2, hsa-mir-29b-2, hsa-mir-376a-1, hsa-mir-128-1, hsa-mir-548a-2, hsa-mir-3179-2, hsa-let-7a-3, hsa-mir-516b-1, hsa-mir-153-2,
hsa-mir-516a-2, hsa-mir-509-3, hsa-mir-138-1, hsa-mir-512-1, hsa-mir-550a-2, hsa-mir-550b-1, hsa-mir-26a-1, hsa-mir-181a-2, hsa-mir-516a-1, hsa-mir-1302-5, hsa-mir-450a-1, hsa-mir-548a-1, hsa-mir-515-1, hsa-mir-1233-1, hsa-mir-16-2, hsa-mir-124-1, hsa-mir-550a-3, hsa-mir-512-2, hsa-mir-124-3, hsa-mir-521-1, hsa-mir-526a-2, hsa-mir-153-1, hsa-mir-1302-2, hsa-let-7f-1, hsa-mir-218-2,
hsa-mir-548d-1, hsa-mir-105-1, hsa-mir-133a-2, hsa-mir-424, hsa-mir-1302-6, hsa-mir-3130-1, hsa-mir-92a-2, hsa-mir-196a-1, hsa-mir-103b-1, hsa-mir-3130-2, hsa-mir-1302-1, hsa-mir-1-2

microRNA set: Psoriatic arthritis
